Gene list: DNA-templated DNA replication
Species: Homo sapiens
Database: Harmonizome dataset GO Biological Process Annotations 2023
Description: A DNA replication process that uses parental DNA as a template for the DNA-dependent DNA polymerases that synthesize the new strands. (Gene Ontology, GO_0006261)
Link: http://amigo.geneontology.org/amigo/term/GO_0006261
Set type: biological process
Association: gene-biological process associations from curated gene annotations
Measurement: association by literature curation

Genes (70):
BAZ1A, BLM, CDC34, CDC45, CDK2AP1, CHRAC1, DNA2, GINS1, GINS2, GINS3, GINS4, HELB, HMGA1, LRWD1, MCM10, MCM2, MCM3, MCM4, MCM5, MCM6, MCM7, MCMBP, MGME1, NOC3L, ORC1,
ORC2, ORC3, ORC4, ORC5, ORC6, PNKP, POLA1, POLA2, POLB, POLD1, POLD2, POLD3, POLDIP2, POLE, POLE2, POLE3, POLE4, POLG, POLG2, PRIM1, PRIM2, PRIMPOL, PURA, RAD51, RECQL,
RECQL4, RECQL5, REV3L, RFC1, RFC2, RFC3, RFC4, RFC5, RPA1, RPA4, RRM1, RRM2B, SSBP1, TEFM, TOPBP1, TWNK, WDHD1, WDR18, WRN, WRNIP1
